microRNA set: TNF related weak inducer of apoptosis (TWEAK) Signaling Pathway
Species: Homo sapiens
Database: miEAA, miRPathDB WikiPathways mature

microRNAs (43):
hsa-miR-892b hsa-miR-4774-3p hsa-miR-888-5p hsa-miR-214-3p hsa-miR-550a-3p hsa-miR-98-5p hsa-miR-199a-5p hsa-miR-5000-5p hsa-miR-29b-3p hsa-miR-708-5p hsa-miR-223-3p hsa-miR-126-3p hsa-miR-34a-5p hsa-miR-451a hsa-miR-6813-5p hsa-miR-203a-3p hsa-miR-139-5p hsa-miR-106a-5p hsa-miR-6853-5p hsa-miR-6883-3p hsa-miR-875-5p hsa-miR-378a-3p hsa-miR-224-5p hsa-miR-29a-3p hsa-miR-138-5p
hsa-miR-668-3p hsa-miR-133b hsa-miR-146a-5p hsa-miR-19a-3p hsa-miR-125a-5p hsa-miR-30a-5p hsa-miR-9-3p hsa-miR-4720-3p hsa-miR-3162-3p hsa-miR-3134 hsa-miR-885-5p hsa-miR-365a-3p hsa-miR-143-3p hsa-miR-203a-5p hsa-miR-132-3p hsa-miR-155-5p hsa-miR-184 hsa-miR-3690
